ELF4 (E74 like ETS transcription factor 4)
Homo sapiens, ChEA3 tissue library, upper GI

Content: genes co-expressed with the factor in samples of this tissue

Co-expressed genes (300):
ANKRD52, ULBP3, ITGA6, VAX2, COL17A1, SSTR5, GJA3, EGFR, HOXD11, NEK2P4, TSSK6, RP11-989E6.13, SCD, ANXA2P1, YWHAZP2, HMX1, SLC9A3P2, GEMIN8P4, TEX19, RP11-500M8.7, PAX7, KRT9, AL021546.6, SLC25A5P5, NACC1,
XRCC6P2, POTEF, RP11-146E13.5, RP11-262H14.5, RPS6KA4, TIGD3, ALG1L6P, CDC25B, PKM, ITGB4, G6PD, PDIA3, IQCJ-SCHIP1, TLX1, MYOF, C1QL4, FAM53A, SRP9P1, PRPS1P2, POM121, RP5-961K14.1, YBX1P2, RP11-603B24.2, MTX1LP, ALX4,
HOXD13, YWHAG, EEF1A1P16, KRT8P13, AGRN, LGALS3BP, HOXC13, HNRNPA3P12, IRAK1, HOXD12, EIF3B, SUMF2, CDH3, ADAR, ATP1A1, CCT5, EIF5A, KRT8P14, PSPHP1, FOXM1, FASN, RP11-244F12.1, RP11-274B21.4, GAPDHP38, DUSP5P1,
SSU72L5, KRT8P48, TMEM250, ACTBP1, OAS3, MTSS2, CCT6A, MYH9, RANGAP1, RP11-61N20.3, LHX3, MMP14, EMX1, FIBCD1, SNRPFP1, HNRNPA1P8, MYBL2, ABHD17AP4, AHCY, PADI3, SLC7A5, KCNJ5-AS1, UBQLN4P1, NSUN2, SSU72L2,
PFN1, ADGRG1, EIF4H, TSSK5P, HNRNPA1P26, VOPP1, TVP23C-CDRT4, HOXC10, EIF4A1P7, KLK14, VAV2, GOT2, POTEKP, KRT74, YWHAZP4, AC018641.7, PXN, GAPDHP65, CCDC187, RCC2, FERMT1, RP11-5P18.10, PKDREJ, NECAB2, HDGF,
PSME2P2, INHA, SLC3A2, CAPN1, SCRN1, PRNP, FSCN1, PPIAP9, ATP2A2, YBX1, LMNB1, HNRNPA3P10, ARTN, CRYBB2, CCT5P2, XRCC6P5, GAPDHP58, RP11-630I5.1, CTD-2033A16.2, GARS1, MSN, AJUBA, POLD2P1, EN1, RP11-540B6.2,
GAPDHP69, EIF4G1, SCDP1, VSTM5, SLC16A1, OXCT2, CS, KRT8P7, RANP1, ACTG1P15, WNT3A, RPN2, DEFB126, SAPCD2, RANP6, HK2P1, DAG1, CHCHD2P8, RP11-343C2.11, SLC7A8, ESPNL, HSPE1-MOB4, RP4-641G12.4, AC005336.4, GPC1,
PRRC2B, HOXC9, ARF3, ACTG1P11, ACTG1P2, PLXNA1, NUP210, B4GALT5, ZNF572, KRT8P18, HSPE1P3, ACTBP2, UNC13D, RPS2P5, SETP14, SURF4, RPL4P1, PLK1, WNT7B, ISG15, XRCC6, MCM7, CCT3, RFWD3, BNC1,
EIF4A1P10, KLK6, RP11-571M6.15, MARS1, BNIP3P11, TPD52L2, POLR2A, AC090945.1, PKMP5, CSE1L, LAMA5, GTF2IP5, RP3-323B6.1, LPCAT1, KLK9, HNRNPA1P59, RP11-447H19.1, PCNPP1, WNT10A, FAM201B, EEF1A2, AEN, SENP3-EIF4A1, SH2D2A, EIF5AP4,
NCAPD2, HNRNPKP1, TAGLN2, HSPD1P5, UCN2, RPL7AP58, HMGA1P8, NUP188, ANXA8, NRG1, OR7C2, RP11-390G14.1, ACTL8, KRT8P32, HMGA1P1, ANXA2P3, CAV1, RP11-565P22.6, ISY1-RAB43, TUBB2BP1, RP11-598P20.3, TP53TG5, LMNA, ITPRID2, CHCHD2,
AC002985.3, ACTG1P1, ENTPD7, RP11-815J4.7, SLC25A5, SRC, PPP1R26, RPL7A, KCNH4, SPANXC, AARS1, TOMM34, YWHAZ, ANLN, OR2AG2, CHMP4B, NONO, GPR39, UGT1A3, HNRNPA1P28, CCDC71, AC078899.1, RP4-734P14.4, CHCHD2P2, UGT1A6,
ANKRD63, UBQLN1, SH3BP4, DARS2, ZNF488, MFN2, XPOT, SPANXA1, SPANXA2, IARS1, TAS2R38, RPSAP76, KPNA2, SNX5P1, ST13P4, RP11-216L13.21, PLEC, IRX2-DT, RBMXP2, EFHD2, RP11-458F8.1, CTC-308K20.3, KRT18P28, PSAT1, SHMT2
